Organism: Homo sapiens
Source: DSigDB
Evidence: kinase inhibitor profiling, Roche panel

Targets (22):
- AURKB (aurora kinase B): Ki 6.30957 nM
- BLK (BLK proto-oncogene, Src family tyrosine kinase): Ki 10.0 nM
- CDC7 (cell division cycle 7): Ki 6.30957 nM
- CLK4 (CDC like kinase 4): Ki 12.5893 nM
- CSF1R (colony stimulating factor 1 receptor): Ki 12.5893 nM
- CSNK2A1 (casein kinase 2 alpha 1): Ki 3.98107 nM
- DYRK1A (dual specificity tyrosine phosphorylation regulated kinase 1A): Ki 6.30957 nM
- FYN (FYN proto-oncogene, Src family tyrosine kinase): Ki 12.5893 nM
- GSK3A (glycogen synthase kinase 3 alpha): Ki 3.16228 nM
- GSK3B (glycogen synthase kinase 3 beta): Ki 6.30957 nM
- INSR (insulin receptor): Ki 6.30957 nM
- MAP4K2 (mitogen-activated protein kinase kinase kinase kinase 2): Ki 7.94328 nM
- MAPK8 (mitogen-activated protein kinase 8): Ki 10.0 nM
- MAPKAPK2 (MAPK activated protein kinase 2): Ki 6.30957 nM
- MARK3 (microtubule affinity regulating kinase 3): Ki 7.94328 nM
- NEK4 (NIMA related kinase 4): Ki 6.30957 nM
- PLK1 (polo like kinase 1): Ki 12.5893 nM
- PLK3 (polo like kinase 3): Ki 12.5893 nM
- PLK4 (polo like kinase 4): Ki 10.0 nM
- PRKAA1 (protein kinase AMP-activated catalytic subunit alpha 1): Ki 7.94328 nM
- PTK2 (protein tyrosine kinase 2): Ki 6.30957 nM
- PTK2B (protein tyrosine kinase 2 beta): Ki 7.94328 nM

Compound: CHEMBL1241473
